smooth muscle cell migration
Homo sapiens, Harmonizome dataset GO Biological Process Annotations 2015

The orderly movement of a smooth muscle cell from one site to another, often during the development of a multicellular organism. (Gene Ontology, GO_0014909)

Link: http://amigo.geneontology.org/amigo/term/GO:0014909
Set type: biological process

Genes (7):
AAMP, DDR1, ITGB3, PARVA, PDGFRB, PLAT, PLAU
